Compound: dicumarol
Species: Homo sapiens
Database: DSigDB
Evidence: text mining of abstracts

Genes named with it (8):
- ABCA1 (ATP binding cassette subfamily A member 1): PMID 21399655, 19583730, 20430442, 23959789, 24505400
- CASP3 (caspase 3): PMID 21427056, 21947872, 21399655, 20430442, 24466103
- CRYZ (crystallin zeta): PMID 24598128, 21239697, 24763872, 22692362, 22960073, 24552538
- DECR1 (2,4-dienoyl-CoA reductase 1): PMID 22145075, 23757451, 21505151, 23047025, 22960073
- HMOX1 (heme oxygenase 1): PMID 24763872, 24763872, 21093515, 21093515, 23959789
- NDUFA5 (NADH:ubiquinone oxidoreductase subunit A5): PMID 23669099, 21505151, 21354327, 23047025, 22115979, 24399736
- SLC26A1 (solute carrier family 26 member 1): PMID 20970406, 20599803, 22145075, 20087799, 19759547, 23400972
- TP53 (tumor protein p53): PMID 20599803, 23409163, 19583730, 20480521, 21655231, 22692362
